Organism: Nakaseomyces glabratus CBS 138
Source: Gene Ontology annotations
Aspect: cellular component
Evidence codes: IEA electronic annotation

Genes annotated directly: located in, IEA (7):
CAGL0F02123g CAGL0F03091g CAGL0I02464g CAGL0J08228g CAGL0J11638g CAGL0K08954g CAGL0L09020g

GO term: meiotic spindle pole body
The microtubule organizing center that forms as part of the meiotic cell cycle; functionally homologous to the animal cell centrosome.
Identifier: GO:0035974
Parent terms: is a spindle pole body
